# BIOCARTA_NKT_PATHWAY

Organism: Homo sapiens
Source: MSigDB C2, Enrichment Map gene sets

Genes (20):
- CCL3 (C-C motif chemokine ligand 3)
- CCL4 (C-C motif chemokine ligand 4)
- CCR1 (C-C motif chemokine receptor 1)
- CCR3 (C-C motif chemokine receptor 3)
- CCR4 (C-C motif chemokine receptor 4)
- CCR5 (C-C motif chemokine receptor 5)
- CCR7 (C-C motif chemokine receptor 7)
- CD40LG (CD40 ligand)
- CSF2 (colony stimulating factor 2)
- CXCR3 (C-X-C motif chemokine receptor 3)
- CXCR4 (C-X-C motif chemokine receptor 4)
- IFNG (interferon gamma)
- IFNGR1 (interferon gamma receptor 1)
- IFNGR2 (interferon gamma receptor 2)
- IL12RB1 (interleukin 12 receptor subunit beta 1)
- IL18R1 (interleukin 18 receptor 1)
- IL2 (interleukin 2)
- IL4 (interleukin 4)
- IL5 (interleukin 5)
- TGFB1 (transforming growth factor beta 1)
